mirror movements 4
Xenopus tropicalis, Alliance of Genome Resources disease annotations

A congenital mirror movement disorder that has material basis in heterozygous mutation in the NTN1 gene on chromosome 17p13.

Identifier: DOID:0070638
Synonyms: MRMV4
Parent terms: is a autosomal dominant disease; is a congenital mirror movement disorder; is a Dyskinesias
Evidence codes: IEA electronic annotation

Associated genes (1):
- ntn1 (netrin 1): implicated via orthology, IEA based on NTN1 (Hsa)
